RFX4 (regulatory factor X4)
Homo sapiens, ChEA3 tissue library, skin

Content: genes co-expressed with the factor in samples of this tissue

Co-expressed genes (300):
POU3F4, POU3F2, PRTG, DPYSL5, SOX1, GBX2, LRRC55, CTNND2, CRB2, KLHDC8A, EN2, TTYH1, ILDR2, CNTFR, SOX3, SEMA5B, CPNE4, NCAN, IGDCC3, APC2, EFCC1, HNRNPUP1, SMOC1, NES, RP11-216N14.5,
CELF3, PCDH19, CNPY1, TMEM151B, PCDH8, DCC, SPSB4, POU3F3, LRRC4B, IGFBPL1, EPCIP, TRAPPC13P1, TUBA1A, NEUROG2, TAAR3P, ST8SIA2, SOX11, TOX3, GSX1, PEG10, BTBD17, NKAIN4, SCRT1, KCNC1, PAX5,
PCDH15, CACNG4, PTPRZ1, DTX4, DPYSL4, ST6GALNAC5, PLCH1, NXPH1, LRRTM3, DBX1, COL2A1, PREX1, RGMA, BASP1P1, TMEM200C, RP1-161N10.1, LY6H, MARCKSL1, PTPRD, MACROH2A2, PTPRN2, CTC-398G3.6, SOX21, OR5AK4P, GAP43,
KCNQ2, WSCD1, GREB1, GREB1L, KCNH8, APLP1, CRMP1, BRSK2, TMEM121B, CCDC177, LPL, PNMA2, SORBS2, MSI1, MTTP, MLC1, HMGN2P6, CTXN1, RHBDL3, GXYLT1P3, PTN, OR5AK2, SEPTIN3, RP11-364B14.3, FIGNL2,
CKB, MMD2, MAPK10, SHD, CACNG7, FGFBP3, FXYD6, TAGLN3, FREM1, EFNA2, TUBB2B, MEX3A, SNX18P13, TSPAN11, LGI2, ZNF423, STMN3, ZIC1, CRABP1, GALP, NEFM, HMGN2P15, GRM3, TMSB15A, SLC8A3,
HMGN2P3, CNN2P2, KLHL14, MAGI1, NEUROG3, TSPAN18, DCAF12L2, RP11-96L14.8, UBE2SP1, BSN, SRGAP3, TRIM24, GNG4, KIF1B, NXPH2, NRGN, RPRML, LYPD1, ADGRL2, FABP7, MDK, RP11-341A11.3, RP11-56P9.5, RP11-72M10.7, NEFL,
LRIG1, ABAT, ASCL1, SNAI1P1, PPM1E, SIPA1L2, SNRPGP2, CNIH2, OLFM3, NXF4, SALL2, FZD3, SHC3, CENPV, SLC35F1, CRISPLD1, NLGN3, TRIM53CP, MSI2, B4GALNT4, ABTB2, PATZ1, SPRY2, TTBK1, ZSCAN1,
CYP26A1, ANKRD63, NECAB2, PRDM12, SOX8, OLIG1, PCDHGA3, CDH2, ARK2C, MGAT3, BHLHE23, ILF3, LMNB1, MED15P8, TENM3, NASP, EN1, RGS8, UBE2E3, TRIM49B, CCDC182, SFPQ, B3GAT1, DCHS1, SDK2,
EZH2, SALL1, RP11-1221G12.2, CPLX2, ELFN1, MYH10, DPF1, CBX2, LRRC4, CNTN6, CTNNA2, GNG2, FAM181A, ZBTB12, QKI, VANGL2, DOT1L, GRIN2B, SHISA3, FOXD4L4, SKIDA1, CDH20, NR5A1, RP11-434H6.2, PSPC1,
OR5AO1P, IGF2BP1, FOLH1, COL9A1, NELL2, PIP5K1B, NPAS3, KISS1R, CT47A7, CKS1BP3, CACNG8, HNRNPDL, ALKAL2, DUX4L45, EFNB2, TCF12, FOXP4, NRP2, FYN, CSPG5, CDO1, TIMELESS, MTCL3, SLC18A3, PRR36,
CCNJ, RP11-403B2.10, TMEM178A, BAALC, LIX1, LRRN3, TRIM48, FAT3, CHD7, CCDC184, DCX, SNX18P8, RP11-344E13.1, KCNF1, HUNK, GNRHR2P1, PAX6, TEAD2, CADM4, ZNF48, HIC2, APBA2, ADGRA1, SPRY1, FAM171A2,
AC007326.9, RTP5, PIK3R3, STOX2, SNX18P4, SYT11, MAGEL2, TUBB2A, EFNB3, CALB1, BCL9, HIPK2, SEC14L1, ENTR1P2, PBX2, ISYNA1, PHF21B, VSX2, CYP4F24P, CYTH2, KHDRBS2, HNRNPD, NKAIN1, SLIT1, ZMAT4
